# impaired intellectual development and distinctive facial features with or without cardiac defects

Organism: Caenorhabditis elegans
Source: Alliance of Genome Resources disease annotations
Evidence codes: IEA electronic annotation

A syndromic intellectual disability characterized by mild-to-profound developmental delay, intellectual disability, speech delay, hypotonia, variable congenital heart defects, and distinctive dysmorphic facial features including frontal bossing, upslanting palpebral fissures, depressed nasal bridge with bulbous tip, and macrostomia that has material basis in heterozygous mutation in the MED13L gene on chromosome 12q24.

Associated genes (1):
- let-19 (Mediator of RNA polymerase II transcription subunit 13): implicated via orthology, IEA based on MED13L (Hsa), Med13l (Mmu)

Identifier: DOID:0070776
Synonyms: Asadollahi-Rauch syndrome; cardiac anomalies - developmental delay - facial dysmorphism syndrome; impaired intellectual development and distinctive facial features with or without cardiac defects; MED13L-related intellectual disability; MED13L syndrome; mental retardation and distinctive facial features with or without cardiac defects
Parent terms: is a autosomal recessive disease; is a syndromic intellectual disability; is a congenital heart disease; is a Facies; is a Craniofacial Abnormalities
